GO term: poly(A) binding
Species: Xenopus tropicalis
Database: Gene Ontology annotations
Description: Binding to a sequence of adenylyl residues in an RNA molecule, such as the poly(A) tail, a sequence of adenylyl residues at the 3' end of eukaryotic mRNA.
Identifier: GO:0008143
Synonyms: poly(A) binding, within an RNA molecule; poly(rA) binding; poly-A binding; polyadenylate binding
Parent terms: is a poly-purine tract binding
Aspect: molecular function
Evidence codes: IBA biological aspect of ancestor; IEA electronic annotation; ISS sequence or structural similarity

Genes annotated directly (4):
- pabpn1 (poly(A) binding protein, nuclear 1): enables, ISS
- pabpc1l (poly(A) binding protein, cytoplasmic 1-like): enables, ISS
- zc3h14 (zinc finger CCCH-type containing 14): enables, IEA; IBA
- ddx1 (DEAD/H-box helicase 1): enables, ISS

Genes annotated directly: enables, IBA (10):
- khdrbs1 (KH domain containing, RNA binding, signal transduction associated 1)
- khdrbs2 (KH domain containing, RNA binding, signal transduction associated 2)
- LOC100490872 (polyadenylate-binding protein 1-B)
- pabpc1 (poly(A) binding protein, cytoplasmic 1)
- pabpc4 (poly(A) binding protein cytoplasmic 4)
- pabpn1l (poly(A) binding protein, nuclear 1-like (cytoplasmic))
- pan3 (poly(A) specific ribonuclease subunit PAN3)
- rbms1 (RNA binding motif, single stranded interacting protein 1)
- rbms2 (RNA binding motif single stranded interacting protein 2)
- rbms3 (RNA binding motif single stranded interacting protein 3)
